Organism: Homo sapiens
Source: Enrichr
Each entry lists genes mapped to variants associated with a trait.

Maximum frequency of taking cannabis 20454: PTPRU, LMX1B, WLS, PABPC4L
Maximum heart rate during fitness test 6033 raw: APBB1IP, RABEP1, KIAA1755, CACNA1C, CCDC141
Maximum workload during fitness test 6032 raw: RBL1, HLCS, TYRP1, TNXB, SLITRK5, CYLC2
Medication beclometasone 20003 1140909786: XKR9, HLA-DQA1, HLA-DRB1
Medication calcipotriol 20003 1140880086: ATAT1, CYP21A2, IRF8, HLA-C, HLA-A, PSORS1C2, ABCF1, HLA-DQA1
Medication candesartan cilexetil 20003 1141156836: WDR72, GADL1, GCLM, PCDH19, CSMD1
Medication carbimazole 20003 1140874866: CHRNA4, TMEM161B, HCG27, CX3CR1, RPP21, CEP128, VWA7, HLA-DQA1
Medication chrondroitin product 20003 1187: PCP4L1, TPST1, AHRR
Medication diprobase cream 20003 1140878226: THEM4, SLC6A15, KCNK1, ADGRL3
Medication doxazosin 20003 1140879778: LSP1, CASZ1, AGBL1, RXFP2, VSTM2A, EPHA4
Medication fenofibrate 20003 1140861954: CTDSPL2, BUD13, CD99L2, FADS2
Medication fludrocortisone 20003 1140884672: NOTCH4, GABBR1, HCG27, RPP21, HLA-DOB, BACH2, LY6G6F, CNTLN
Medication folic acid product 20003 1140870422: HLA-DRB5, TNXB, RING1, HLA-C, HLA-DQA1
Medication lipitor 20003 1141146138: GIGYF2, SNX2, APOE, CELSR2, ZPR1, RNF4
Medication nicorandil 20003 1140910766: PACRG, CDKN2B, DMD, SGO1, LPA
Medication quinine 20003 1140874420: KLHL13, MUSK, DMAC1, CHD1
Medication ramipril 20003 1140860806: ARHGAP42, CYP1A2, LPXN, LPA, SLC9B1, SOX6
Medication salbutamol 20003 1140881856: EMSY, FOXF1, SLAMF8, CNTN4, ZNF23, MAFB, HLA-DQA1
Medication sodium warfarin 20003 1140910832: IL40, DTX1, MTRNR2L8
Meniscus derangement M13 MENISCUSDERANGEMENTS: HNRNPM, UQCC1, GDF5, CWH43, NID2
Mental and behavioural disorders V MENTAL BEHAV: COQ2, NCAPG2, LSAMP, CSMD1, UGT1A8
More confident than usual in irritable state 20548 8: GABRA2, HEY1, FETUB, GATA3
More talkative than usual in irritable state 20548 1: CPNE9, PTH, NSMCE2, TNNI3K, CALN1
Neck/shoulder pain in last month 6159 3: ATXN1L, TNPO1, CA10, CDH12, TBC1D14, GPR75-ASB3, CNTNAP5
Needed less sleep than usual in irritable state 20548 5: TRIO, GALR1, CMIP, LRRC4C
Nerve/nerve root and plexus disorders G6 NERPLEX: ADAMTS17, COLEC12, PNPT1, CBX6, KCTD1, SMAD6, R3HCC1L, ADAMTS10
Never/rarely have milk 1418 6: GNA14, DARS1, INVS, GRIA1, LRRTM4
Never/rarely use spread 1428 0: SH3PXD2B, CSDC2, MC4R, UBE2E3
Never an alcohol drinker 20117 0: CD163L1, AKAIN1, PDYN
Never had known person concerned about alcohol consumption 20405 0: TMEM244, ODF2L, CNTN6, CTBP2, ADH1B, LINC01098
None of the above (1) in mother 20110 100: FES, APOE, GIP, ZNF831
None of the above (2) in father 20107 101: MYEOV, SOX13, HOXB13, LRRC53, POU5F1B
None of the above physical activity in last 4 wks 6164 100: FOXP1, DAGLA, PENK, CADM2, RHOJ, SKIDA1, CD248
Noninfectious colitis NAS COLITNONINFNAS: PSMD7, SEMG1, NFAM1, ENO4
Not formally detained 41215 0: GNG7, BORCS6, ANXA10
Not working retired 22660 108: GRIN3A, ZNF133, PSMD7, CITED2, FBXO25, CSMD1
Number of attempts 4291: NWD2, CPEB1, ABT1, ARRDC4, ST3GAL6, SLC39A8, OR12D3
Number of cigarettes currently smoked daily 3456: HYKK, CHRNA3, CHRNB4, CYP2A6
Number of cigarettes previously smoked daily 2887: CHRNB3, CHRNA4, CYP2A6, CHRNA5, FAM163B, C12orf75, ARHGEF6, H2BC6
Number of night shifts worked monthly during mixed shift periods 22643 raw: NTRK2, CTNNA2, VAT1L, UBE2A, GPR50, KCTD8

Collection: UK Biobank GWAS v1
